microRNA set: dopamine secretion (GO:0014046)
Species: Rattus norvegicus
Database: miEAA, GO Annotations indirect mature

microRNAs (2):
- rno-miR-181a-5p
- rno-miR-218a-5p
